# mir613

Organism: Homo sapiens
Source: Harmonizome dataset GeneRIF Biological Term Annotations
Set type: biological term
Association: gene-biological term associations from literature-supported statements describing functions of genes
Measurement: association by literature curation

microRNA 613. microRNAs (miRNAs) are short (20-24 nt) non-coding RNAs that are involved in post-transcriptional regulation of gene expression in multicellular organisms by affecting both the stability and translation of mRNAs. miRNAs are transcribed by RNA polymerase II as part of capped and polyadenylated primary transcripts (pri-miRNAs) that can be either protein-coding or non-coding. The primary transcript is cleaved by the Drosha ribonuclease III enzyme to produce an approximately 70-nt stem-loop precursor miRNA (pre-miRNA), which is further cleaved by the cytoplasmic Dicer ribonuclease to generate the mature miRNA and antisense miRNA star (miRNA*) products. The mature miRNA is incorporated into a RNA-induced silencing complex (RISC), which recognizes target mRNAs through imperfect base pairing with the miRNA and most commonly results in translational inhibition or destabilization of the target mRNA. The RefSeq represents the predicted microRNA stem-loop. [provided by RefSeq, Sep 2009] (NCBI Entrez Gene Database, 693198)

Genes (4):
ABCA1, MIR613, NR1H3, PPARG
